Organism: Homo sapiens
Source: miEAA, miRTarBase mature

microRNAs (1):
- hsa-miR-26b-5p

microRNA set: SI
